Organism: Mus musculus
Source: Enrichr library MGI Mammalian Phenotype Level 4 2024
Set type: genes associated with a phenotype
Resource: http://www.informatics.jax.org/

Genes (136):
Nrarp, Vangl2, Adamts17, Prrx1, Sik3, Prkd3, Ptk7, Enpp1, Hoxb6, Wnt3a, Cyp26a1, Hip1, Hes7, Cer1, Acan, Sp7, Dll1, Hoxc8, Lfng, Cpt2, Phex, Tent4a, Wdr19, Nkx3-2, Cnpy2,
Idua, Dll3, Itgb1bp1, Axin1, Ids, Sox11, Lrrk1, Barx2, Notch1, Ccn2, Mex3b, Spred1, Fgfr1, Cilk1, ZNF234, Mycn, Arid5b, Tbx6, Lrp6, Ror2, Fosl2, Bmp5, Ttc28, Sgpl1, Calb1,
Ring1, Dchs1, Sgsh, Dact1, Dvl2, Col2a1, Fgfr3, Cpap, Chst11, Pax1, Mysm1, Qrfpr, Bmp7, Lrig3, Tbx18, Duoxa2, Hoxb5, Btbd3, Acp5, Shh, Cdkn1c, Il2ra, Tbx15, Haao, Klf7,
Adamts6, Runx2, Zic3, Colec10, Noto, Hoxa5, Cul9, Sp8, Phc1, H13, Ripply2, Trabd2b, Pds5a, Fgfr2, Ttc21b, Dbn1, Xrcc5, Ndc1, Hat1, Atp7a, Pkd1, Cyp27b1, Gli3, Dcaf15, Ap4e1,
Smurf2, Twist1, Fgf23, Twsg1, Tasp1, Mesp2, Fat4, Asb5, Il11, Wnt5a, Fgfrl1, Hdac4, Dmrt2, Grhl3, Crebbp, Mtch2, Fam20c, Fgf20, Tcf15, Kat6a, Bmi1, Npr3, Tulp3, Slc35a3, Nacc1,
Psen1, Psip1, Kl, Esr1, Gdf11, Hbs1l, Apaf1, Map3k4, Uncx, Antxr1, Clec3b

Gene set: Abnormal Vertebrae Morphology MP:0000137
